astral microtubule
Dictyostelium discoideum, Gene Ontology annotations

Any of the spindle microtubules that radiate in all directions from the spindle poles and are thought to contribute to the forces that separate the poles and position them in relation to the rest of the cell.

Identifier: GO:0000235
Parent terms: is a spindle microtubule; is a cytoplasmic microtubule; part of aster
Child terms with annotated genes: mitotic spindle astral microtubule (1)
Aspect: cellular component
Evidence codes: IDA direct assay

Genes annotated directly (1):
- eb1 (microtubule-associated protein EB1): part of, IDA PMID:12134070

Shown not to apply (1):
- tacc1 (transforming acidic coiled-coil-containing protein): located in, IDA PMID:20658257

Further genes annotated to more specific terms (1):
kif10
